Organism: Homo sapiens
Source: GenCC gene-disease validity submissions

Genes (1):
- ABCC8 (ATP binding cassette subfamily C member 8): strong (autosomal dominant, Genomics England PanelApp); strong (autosomal dominant, PanelApp Australia) PMID:21054355 PMID:32027066; definitive (autosomal dominant, Natera)

Disease: hypoglycemia, leucine-induced
Identifier: MONDO:0009415
